Neonatal meningitis
Homo sapiens, DisGeNET, all sources

UMLS: C0456107
Class: Disease or Syndrome

Score below 0.1, mostly text-mined (9):
- SERPINB2 (serpin family B member 2)
- CD47 (CD47 molecule)
- CRP (C-reactive protein)
- FCGR1A (Fc gamma receptor Ia)
- FCGR1BP (Fc gamma receptor Ib, pseudogene)
- SERPINE1 (serpin family E member 1)
- ST13 (ST13 Hsp70 interacting protein)
- THBS1 (thrombospondin 1)
- HSP90B1 (heat shock protein 90 beta family member 1)
